Organism: Homo sapiens
Source: Enrichr library lncHUB lncRNA Co-Expression
Set type: genes whose expression correlates most with the named gene across public RNA-seq samples
Resource: https://amp.pharm.mssm.edu/lnchub/

Genes (100):
- ABHD14A-ACY1 (ABHD14A-ACY1 readthrough)
- ACO2 (aconitase 2)
- ACOT11 (acyl-CoA thioesterase 11)
- ACSM2A (acyl-CoA synthetase medium chain family member 2A)
- ACSM2B (acyl-CoA synthetase medium chain family member 2B)
- ACY1 (aminoacylase 1)
- AGMAT (agmatinase (putative))
- AGXT2 (alanine--glyoxylate aminotransferase 2)
- AK4 (adenylate kinase 4)
- ALDH6A1 (aldehyde dehydrogenase 6 family member A1)
- ANK2 (ankyrin 2)
- ARHGAP24 (Rho GTPase activating protein 24)
- ASPA (aspartoacylase)
- ATP1B1 (ATPase Na+/K+ transporting subunit beta 1)
- AXDND1 (axonemal dynein light chain domain containing 1)
- BBOX1 (gamma-butyrobetaine hydroxylase 1)
- BHMT (betaine--homocysteine S-methyltransferase)
- BHMT2 (betaine--homocysteine S-methyltransferase 2)
- BKGD (beta-keto-L-gulonate decarboxylase)
- CALM1 (calmodulin 1)
- CLCN5 (Cl-/H+ antiporter 5)
- CLTRN (collectrin, amino acid transport regulator)
- CMBL (carboxymethylenebutenolidase homolog)
- CRYL1 (crystallin lambda 1)
- CTXN3 (cortexin 3)
- CUBN (cubilin)
- DAB2 (DAB adaptor protein 2)
- DDC (dopa decarboxylase)
- DMGDH (dimethylglycine dehydrogenase)
- DZIP1 (DAZ interacting zinc finger protein 1)
- ENPEP (glutamyl aminopeptidase)
- FAM151A (family with sequence similarity 151 member A)
- FMO1 (flavin containing dimethylaniline monoxygenase 1)
- FUT6 (fucosyltransferase 6)
- GATM (glycine amidinotransferase)
- GHITM (growth hormone inducible transmembrane protein)
- GIPC2 (GIPC PDZ domain containing family member 2)
- GLYAT (glycine-N-acyltransferase)
- GLYATL1 (glycine-N-acyltransferase like 1)
- HECW1 (HECT, C2 and WW domain containing E3 ubiquitin protein ligase 1)
- HOGA1 (4-hydroxy-2-oxoglutarate aldolase 1)
- KBTBD11 (kelch repeat and BTB domain containing 11)
- KIAA1191 (KIAA1191)
- KL (klotho)
- LRRC19 (leucine rich repeat containing 19)
- MIOX (myo-inositol oxygenase)
- MSRA (methionine sulfoxide reductase A)
- NAT8 (N-acetyltransferase 8 (putative))
- NDUFS1 (NADH:ubiquinone oxidoreductase core subunit S1)
- NOX4 (NADPH oxidase 4)
- PBLD (phenazine biosynthesis like protein domain containing)
- PCK1 (phosphoenolpyruvate carboxykinase 1)
- PDK2 (pyruvate dehydrogenase kinase 2)
- PDZK1 (PDZ domain containing 1)
- PDZK1IP1 (PDZK1 interacting protein 1)
- PEPD (peptidase D)
- PGAP4 (post-GPI attachment to proteins GalNAc transferase 4)
- PLCL1 (phospholipase C like 1 (inactive))
- PREPL (prolyl endopeptidase like)
- PRKN (parkin RBR E3 ubiquitin protein ligase)
- PTH1R (parathyroid hormone 1 receptor)
- RAB11FIP3 (RAB11 family interacting protein 3)
- RAB11FIP5 (RAB11 family interacting protein 5)
- RALYL (RALY RNA binding protein like)
- RBP5 (retinol binding protein 5)
- RNF212B (ring finger protein 212B)
- SLC13A1 (solute carrier family 13 member 1)
- SLC13A3 (solute carrier family 13 member 3)
- SLC16A12 (solute carrier family 16 member 12)
- SLC16A4 (solute carrier family 16 member 4)
- SLC16A9 (solute carrier family 16 member 9)
- SLC17A1 (solute carrier family 17 member 1)
- SLC22A11 (solute carrier family 22 member 11)
- SLC22A12 (solute carrier family 22 member 12)
- SLC22A13 (solute carrier family 22 member 13)
- SLC22A2 (solute carrier family 22 member 2)
- SLC22A6 (solute carrier family 22 member 6)
- SLC22A8 (solute carrier family 22 member 8)
- SLC23A3 (solute carrier family 23 member 3)
- SLC34A1 (solute carrier family 34 member 1)
- SLC34A3 (solute carrier family 34 member 3)
- SLC36A2 (solute carrier family 36 member 2)
- SLC3A1 (solute carrier family 3 member 1)
- SLC5A10 (solute carrier family 5 member 10)
- SLC5A12 (solute carrier family 5 member 12)
- SLC6A13 (solute carrier family 6 member 13)
- SLC6A19 (solute carrier family 6 member 19)
- SLC7A13 (solute carrier family 7 member 13)
- SLC7A9 (solute carrier family 7 member 9)
- SMIM24 (small integral membrane protein 24)
- SUCLG1 (succinate-CoA ligase GDP/ADP-forming subunit alpha)
- TINAG (tubulointerstitial nephritis antigen)
- TLN2 (talin 2)
- TMEM174 (transmembrane protein 174)
- TMEM207 (transmembrane protein 207)
- TRPM3 (transient receptor potential cation channel subfamily M member 3)
- UGT2B7 (UDP glucuronosyltransferase family 2 member B7)
- USH1C (USH1 protein network component harmonin)
- USP2 (ubiquitin specific peptidase 2)
- WDR72 (WD repeat domain 72)

Gene set: TMEM246-AS1
